Organism: Rattus norvegicus
Source: Rat Genome Database disease ontology annotations
Evidence codes: ISO sequence orthology

Genes annotated directly (1):
- Dync2li1 (dynein cytoplasmic 2 light intermediate chain 1): ISO from OMIM; ISO from ClinVar PMID:17576681

Disease: Short-Rib Thoracic Dysplasia 15 with Polydactyly
Identifier: DOID:9004314
Synonyms: SRTD15
Parent terms: is a asphyxiating thoracic dystrophy
